NEK8 (NIMA related kinase 8)
Homo sapiens, KEA3, GTEx.coexp library

Content: genes co-expressed with the kinase across GTEx samples

Co-expressed genes (300):
GOLGA2P5, P2RY8, RPL32P3, PPP1CA, CHKB, NUP50, CXorf38, PAX8, METTL23, SRSF9, PSD4, QTRT2, ZNF486, DHX16, SCIMP, BAX, PUS10, MEN1, ANKRD13A, TNFRSF14, TNFRSF13B, TMEM106A, ATP13A1, SLC38A10, YDJC,
AP1S3, NLRC5, SKIC2, TYK2, SMCO4, ANKRD49, GTF3C2, WDR72, DLGAP4-AS1, ZNF700, SALL4, MAP4K1, GLB1, NFKBIE, CDK12, SLC12A8, TRADD, ERP29, ABRACL, TRABD, LCN12, OFD1, CXCR3, TMEM156, FBXO46,
CCR7, RAB8A, RNPEP, MROH1, RNASET2, HDAC1, TIMELESS, KDM4B, SYK, WDR5B, APOBEC3G, CEPT1, MEF2B, PCNX3, PLCG2, ACTMAP, EPOR, FAM111A, TNFAIP8, PI4K2B, KIF22, SORD2P, RGL3, PIK3CD-AS2, RBM19,
CD52, TXNDC11, ATF6B, CCR6, TRAF4, TBC1D22A, RAD9A, TNFRSF13C, QPCTL, MYO1G, RPS2, NBR2, BATF, CNOT3, GGA2, TSTD1, SFXN2, BTK, BTLA, CSK, TMEM131L, CDK5RAP3, POLM, ACAD10, KLHL14,
TRMO, ITGA4, ALG12, CNR2, PIK3AP1, FCMR, BCL2L11, MCM9, ACSF3, TLR10, ILDR1, ITSN2, IRAK4, GNGT2, UBXN11, MBD6, ADPGK, COASY, SMARCD1, CD48, SEC24C, INTS14, APOBEC3D, OSBPL3, APOBEC3H,
PPIL2, LINC00426, GPR108, PTPN6, CLEC2D, GMEB2, SLAMF7, SLC35H1, HNRNPL, NUP210, IFT25, PSMB8, STK16, UNC93B1, ZNF101, ACIN1, METTL25B, C1orf174, FAM111A-DT, TRIM5, MHENCR, HSH2D, ITGB7, CD79B, ERP44,
TGIF2, ARRDC1, MOGS, BLNK, PIGO, VMAC, STAP1, KATNIP, CARD11, TAPBPL, LPXN, POU2AF1, ARID1A, ANKHD1, LSM8, PCED1A, RABEP2, DEF6, FANCF, GUSB, LINC00896, TIFA, RINL, PTBP1, GPR132,
IRF5, PARP8, ZNF589, LRP5L, COPZ1, FCRL5, PHYKPL, SYVN1, CLEC17A, HLA-DOB, ZYG11A, UBA7, IRF8, MAN2B1, OGFOD2, HEMK1, AK2, PBX4, SLC50A1, CD37, CD79A, SEC23B, PABPC1L, IL21R, TMEM147-AS1,
LINC00106, NADSYN1, SP140, ZNF837, ITPA, FCRLA, PSMB9, PTPN22, SPIB, APOBEC3F, PTPRCAP, NAPSB, RNF213, TEPSIN, IRAG2, SIT1, CMTR2, IRF7, RHOH, DDOST, SLFN13, ALOX12P2, DENND1C, PSME2, PRKD2,
TCL1A, RBM47, CLK2, RPL28, POLD1, GRAP, AKAP17A, SLC39A9, MDS2, SNX5, MARVELD2, ZNF93, ARHGAP8, LIG1, TAPBP, DENND2D, LINC01215, PLA2G6, TTC41P, GLCCI1, PHF11, NUDT16L2P, POU2F2, ZC3H12D, ZCCHC7,
SPG11, HCP5, DOCK2, UBE2J1, FSCN2, PRKCSH, LY75, CDK3, TLE6, TONSL, ISG20, NDOR1, TRIM27, ARID3A, BMF, ADGRG5, TRAPPC6A, RECQL5, TMEM234, PARP10, TMEM243, PNKP, EDEM1, HHEX, PGBD2,
WDFY4, ZNF107, RAVER1, SLC25A45, CD27, PRKCD, LINC01806, SASH3, IRF3, LMAN2, SLAMF6, STK4, CLN6, GHDC, PAX5, IKZF3, SKAP1, HNRNPH1, CLUHP3, ZNF90, CYB561D2, PSME1, P2RY10, SPN, MCM5
